Set: Rheumatoid vasculitis
Species: Homo sapiens
Database: Enrichr library Rare Diseases GeneRIF ARCHS4 Predictions
Set type: genes associated with a disease
Resource: https://www.ncbi.nlm.nih.gov/gene/about-generif

Genes (200):
ACSL1, ADA2, ADAM8, ADGRE2, ADGRE5, ADORA2A, ALOX5, AMPD3, AOAH, AP5B1, APOBR, AQP9, ARAP1, ARHGAP27, ARHGAP30, ARHGAP4, ARHGAP45, ARID5A, ARRB2, BCL3, C5AR1, CASP5, CCR1, CCR5, CCRL2,
CD274, CD4, CD40, CD48, CD53, CD68, CDC42SE1, CEBPB, CORO1A, CSF2RB, CSK, CTSS, CTSZ, CYBA, CYTH1, CYTH4, DHX58, DOCK2, EFHD2, EHD1, ELF4, ELL, EMILIN2, FCER1G, FCGRT,
FERMT3, FGR, FMNL1, GBP2, GMIP, GPR132, GPR84, GPSM3, GRAMD1A, GRN, HCK, HCLS1, HELZ2, HK3, HLA-A, HLA-B, HLA-E, ICAM1, IFI30, IFI35, IFNGR2, IL10RA, IL1RN, IL27, IL4R,
IRF1, IRF5, IRF7, IRF9, ISG20, ITGAM, ITGAX, LAPTM5, LCP1, LCP2, LGALS9, LILRA5, LILRA6, LILRB1, LILRB2, LILRB3, LILRB4, LITAF, LRRC25, LSP1, LYN, MAN2B1, MGAT1, MMP19, MOB3C,
MSC, MX2, MYD88, MYO1F, MYO1G, MYO9B, NCF1, NCF1B, NCF1C, NCF2, NCF4, NCKAP1L, NFKB1, NFKB2, NFKBIE, NINJ1, NLRC5, NOD2, NPL, OAS2, OASL, OGFR, OSCAR, PARP10, PARP12,
PARVG, PFKFB3, PIK3AP1, PIK3CD, PIK3R5, PILRA, PIM3, PLAUR, PLCB2, PLEK, PLEKHO1, PLEKHO2, PML, PPM1M, PPP1R18, PRKCD, PTAFR, PTK2B, PTPN1, PTPN6, RAC2, RASSF5, RELB, RHOG, RIN3,
RNF19B, RPS6KA1, RUNX3, SBNO2, SECTM1, SH3BP1, SIGLEC1, SIGLEC9, SIPA1, SIRPA, SLAMF1, SLAMF7, SLC15A3, SLC2A6, SLC43A2, SMAP2, SOCS1, SOCS3, SOD2, SPHK1, SPI1, SQOR, STAT5A, STAT6, STX11,
STXBP2, TAP1, TBXAS1, TCIRG1, TFEB, THEMIS2, TICAM1, TLR2, TLR8, TNF, TNFAIP2, TNFAIP8, TNFRSF14, TNFRSF1B, TNIP1, TRAF1, TRIM25, TYMP, TYROBP, UNC93B1, VASP, VAV1, WAS, WIPF1, ZC3H12A
